Organism: Xenopus laevis
Source: Alliance of Genome Resources disease annotations
Evidence codes: IEA electronic annotation

Associated genes (1):
- mrps22.L (mitochondrial ribosomal protein S22 L homeolog): implicated via orthology, IEA based on MRPS22 (Hsa)

Disease: combined oxidative phosphorylation deficiency 5
A combined oxidative phosphorylation deficiency characterized by severe hypotonia, lactic academia and congenital hyperammonemia that has material basis in homozygous or compound heterozygous mutation in the MRPS22 gene on chromosome 3q23.
Identifier: DOID:0111473
Synonyms: COXPD5; hypotonia with lactic acidemia and hyperammonemia
Parent terms: is a autosomal recessive disease; is a combined oxidative phosphorylation deficiency
